# spermatogenic failure 67

Organism: Rattus norvegicus
Source: Rat Genome Database disease ontology annotations
Evidence codes: ISO sequence orthology

A spermatogenic failure characterized by globozoospermia that has material basis in homozygous mutation in the CCDC62 gene on chromosome 12q24.31.

Genes annotated directly (1):
- Ccdc62 (coiled-coil domain containing 62): ISO from OMIM; ISO from ClinVar PMID:25741868

Identifier: DOID:0070566
Synonyms: SPGF67
Parent terms: is a autosomal recessive disease; is a male infertility due to globozoospermia
